Disease: Charcot-Marie-Tooth disease type 4H
Species: Xenopus laevis
Database: Alliance of Genome Resources disease annotations
Description: A Charcot-Marie-Tooth disease type 4 that has material basis in mutations in the gene encoding frabin (FGD4).
Identifier: DOID:0110192
Synonyms: Charcot-Marie-Tooth disease, autosomal recessive, type 4H; Charcot-Marie-Tooth disease, demyelinating, autosomal recessive, type 4H; Charcot-Marie-Tooth disease, demyelinating, type 4H; Charcot-Marie-Tooth neuropathy, type 4H; CMT4H; FGD4-RELATED CONDITION
Parent terms: is a Charcot-Marie-Tooth disease type 4; is a autosomal recessive disease
Evidence codes: IEA electronic annotation

Associated genes (2):
- fgd4.L (FYVE, RhoGEF and PH domain containing 4 L homeolog): implicated via orthology, IEA based on FGD4 (Hsa)
- fgd4.S (FYVE, RhoGEF and PH domain containing 4 S homeolog): implicated via orthology, IEA based on FGD4 (Hsa)
